Phenotype: decreased eye anterior chamber depth
Species: Mus musculus
Database: Mouse Genome Informatics, Mammalian Phenotype annotations of single-gene genotypes
Description: reduced distance between the iris and the cornea at the center plane (maximum distance) of the eye anterior chamber compared to controls
Identifier: MP:0031212
Synonyms: reduced eye anterior chamber depth; shallow eye anterior chamber
Parent terms: is a abnormal eye anterior chamber depth

Genes whose perturbation gives this phenotype (5):
- Limk2 (LIM domain kinase 2): Limk2<Gt(OST80053)Lex>/Limk2<Gt(OST80053)Lex> PMID:23071748
- Rock2 (Rho-associated coiled-coil containing protein kinase 2): Rock2<Gt(OST440776)Lex>/Rock2<Gt(OST440776)Lex> PMID:19456252
- Pxdn (peroxidasin): Pxdn<mhdakta048>/Pxdn<mhdakta048> PMID:24895407
- Lmx1b (LIM homeobox transcription factor 1 beta): Lmx1b<tm1Rjo>/Lmx1b<tm1Rjo> PMID:10660670; Lmx1b<tm1Rjo>/Lmx1b<tm1Rjo> PMID:20568247
- Adamts10 (ADAM metallopeptidase with thrombospondin type 1 motif 10): Adamts10<em1Jku>/Adamts10<em1Jku> PMID:34424262
